auditory system disease
Homo sapiens, Alliance of Genome Resources disease annotations

A sensory system disease that is characterized by auditory dysfunction located in the auditory system.

Identifier: DOID:2742
Synonyms: ear and mastoid disease; ear disease; ear diseases; otological disease; otological diseases; otologic disease
Parent terms: is a sensory system disease; is a Otorhinolaryngologic Diseases
Child terms with annotated genes: tarsal-carpal coalition syndrome (1); tympanosclerosis (3); retrocochlear disease (31); inner ear disease (322); external ear disease (1); middle ear disease (73); Congenital Microtia (11); Hearing Disorders (351); Otitis (65)
Further genes annotated only to more specific terms: 424
Evidence codes: IAGP association of genotype and phenotype; IDA direct assay; IEA electronic annotation; IEP expression pattern

Associated genes (34):
- FGF2 (fibroblast growth factor 2): marker via orthology, IEA based on Fgf2 (Rno) | implicated, IDA PMID:12897558; IDA PMID:8969759
- IL10 (interleukin 10): implicated via orthology, IEA based on Il10 (Rno)
- GJB6 (gap junction protein beta 6): implicated, IAGP PMID:19173109; IDA PMID:20858605
- EDN1 (endothelin 1): implicated, IAGP
- ABAT (4-aminobutyrate aminotransferase): implicated via orthology, IEA based on Abat (Rno)
- HOXA2 (homeobox A2): implicated, IAGP PMID:18394579
- FOXC1 (forkhead box C1): implicated, IAGP PMID:17653043
- USH1C (USH1 protein network component harmonin): implicated, IAGP PMID:12136232
- EFTUD2 (elongation factor Tu GTP binding domain containing 2): implicated, IAGP PMID:24470203
- FSCN2 (fascin actin-bundling protein 2, retinal): implicated via orthology, IEA based on Fscn2 (Mmu)
- TLR2 (toll like receptor 2): implicated, IAGP PMID:22662111
- TNF (tumor necrosis factor): marker via orthology, IEA based on Tnf (Rno)
- MYO7A (myosin VIIA): implicated via orthology, IEA based on ck (Dme)
- TLR9 (toll like receptor 9): implicated, IAGP PMID:22662111
- ZSCAN10 (zinc finger and SCAN domain containing 10): implicated, IAGP
- GRIN2A (glutamate ionotropic receptor NMDA type subunit 2A): marker via orthology, IEA based on Grin2a (Rno)
- MTR (5-methyltetrahydrofolate-homocysteine methyltransferase): implicated, IAGP PMID:21385350
- EGF (epidermal growth factor): implicated, IDA PMID:1437205
- HGF (hepatocyte growth factor): implicated, IDA PMID:14630698
- ARC (activity regulated cytoskeleton associated protein): implicated, IDA PMID:18607918 | marker via orthology, IEA based on Arc (Rno)
- UCP3 (uncoupling protein 3): marker via orthology, IEA based on Ucp3 (Rno)
- SLC26A5 (solute carrier family 26 member 5): implicated, IAGP PMID:12719379
- PDE5A (phosphodiesterase 5A): implicated via orthology, IEA based on Pde5a (Rno)
- IL6 (interleukin 6): marker via orthology, IEA based on Il6 (Rno)
- UCP2 (uncoupling protein 2): marker via orthology, IEA based on Ucp2 (Rno)
- SIX1 (SIX homeobox 1): implicated, IAGP PMID:15141091
- VEGFA (vascular endothelial growth factor A): marker via orthology, IEA based on Vegfa (Rno)
- MTHFR (methylenetetrahydrofolate reductase): implicated, IAGP PMID:21385350
- TLR4 (toll like receptor 4): implicated, IAGP PMID:22662111
- FDXR (ferredoxin reductase): implicated via orthology, IEA based on ARH1 (Sce)
- BDNF (brain derived neurotrophic factor): marker via orthology, IEA based on Bdnf (Rno) | marker, IEP PMID:22281446
- FGFR1 (fibroblast growth factor receptor 1): implicated via orthology, IEA based on Fgfr1 (Rno)
- IL4R (interleukin 4 receptor): implicated, IAGP PMID:16280132
- GJB2 (gap junction protein beta 2): implicated, IAGP PMID:19173109; IAGP PMID:20601923; IAGP PMID:23637863; 1 more

Shown not to apply (2):
- SLC26A5 : not implicated, IAGP PMID:16086836
- GJA1 (gap junction protein alpha 1)
